# hydrolase activity, acting on acid anhydrides, in phosphorus-containing anhydrides

Organism: Canis lupus familiaris
Source: Gene Ontology annotations
Aspect: molecular function
Further genes annotated only to more specific terms: 685
Evidence codes: IBA biological aspect of ancestor; IEA electronic annotation

Catalysis of the hydrolysis of any acid anhydride which contains phosphorus.

Genes annotated directly (1):
- FITM1 (fat storage inducing transmembrane protein 1): enables, IBA

Genes annotated directly: enables, IEA (10):
- BLM (BLM RecQ like helicase)
- BRIP1 (BRCA1 interacting helicase 1)
- DDX11 (DEAD/H-box helicase 11)
- DHX29 (DExH-box helicase 29)
- ERCC2 (ERCC excision repair 2, TFIIH core complex helicase subunit)
- HLTF (helicase like transcription factor)
- NUDT1 (nudix hydrolase 1)
- NUDT19 (nudix hydrolase 19)
- NUDT7 (nudix hydrolase 7)
- RTEL1 (regulator of telomere elongation helicase 1)

Identifier: GO:0016818
Parent terms: is a hydrolase activity, acting on acid anhydrides
Child terms with annotated genes: pyrophosphatase activity (690); cyclic-GMP-AMP hydrolase activity (1); N6-methyl-(d)ATP hydrolase activity (1); O6-methyl-dGTP hydrolase activity (1)
